Disease: Salaam Seizures
Species: Homo sapiens
Database: DisGeNET, curated associations
UMLS: C1527366
Class: Disease or Syndrome

Associated genes (6):
- TSC1 (TSC complex subunit 1): score 0.40; CTD; 1 papers
- POMC (proopiomelanocortin): score 0.33; CTD; 20 papers
- CRH (corticotropin releasing hormone): score 0.31; CTD; 1 papers
- HSD17B4 (hydroxysteroid 17-beta dehydrogenase 4): score 0.30; CTD; 1 papers
- TSC2 (TSC complex subunit 2): score 0.30; CTD; 1 papers
- UPB1 (beta-ureidopropionase 1): score 0.30; CTD; 1 papers
